# lactoperoxidase activity

Organism: Xenopus laevis
Source: Gene Ontology annotations
Aspect: molecular function
Evidence codes: IEA electronic annotation

Catalysis of the reaction: 2 a phenolic donor + H2O2 = 2 a phenolic radical donor + 2 H2O.

Genes annotated directly (2):
- epx.L (eosinophil peroxidase L homeolog): enables, IEA
- mpo.L (myeloperoxidase L homeolog): enables, IEA

Identifier: GO:0140825
Parent terms: is a peroxidase activity
